Relations of Homo sapiens ATP5ME in MSigDB transcription factor motif sets, through Pathway Commons

ATP5ME has its expression controlled by ELK1; MEF2A.